Transcription factor: ZNF500 (zinc finger protein 500)
Species: Homo sapiens
Database: ChEA3 tissue library, innate immunity
Content: genes co-expressed with the factor in samples of this tissue

Co-expressed genes (300):
GTPBP3 DSG4 TPTE SMCO1 RBMY2FP HSPB9 RPS3AP34 OR7E111P SLC9B1P4 SPATA31D4 TMPRSS11GP FREM3 AP004289.1 RBMY2BP SPATA31D1 RPSAP14 RP11-536C10.20 DEFB122 LDHAL6EP DPRX RP11-440D17.6 AC105342.1 AC016561.1 TCP11 RP11-216M21.4
CTD-2026G22.1 GRXCR1 RP11-1079K10.1 GRAMD4P7 SIGLECL1 ISCA1P2 AC006366.3 RBMY2AP RBMY2CP RBMY2DP ELOBP4 CTB-25J19.1 OR2K2 GOLGA8VP RPL7P56 RP6-22P16.1 KRTAP9-1 MAS1LP1 RP1-151B14.9 SAR1AP3 RP11-54I5.1 COPS5P1 MTCO1P17 RSL24D1P11 CH507-210P18.3
RPL12P42 KRT35 SRP72P2 RP11-390P2.2 NHP2P1 CH17-13I23.1 CFL1P6 FRG2KP MTATP6P27 FOXD4L4 CHCHD2P9 PGAM1P7 CTC-448F2.6 CILP RP11-404K5.2 CNTNAP3P5 RP11-350E12.5 ATP12A RNF17 R3HDML SCML2P2 ANKRD18CP RTP1 NBPF7P DCDC2B
RP11-294C11.2 RP11-266L9.6 PGAM2 RP11-403I13.4 ALG1L6P SLC5A11 DNAJA1P5 TCF3P1 KRTAP5-11 SHBG LRRC71 NOC2LP1 HIGD1B RP11-23J9.6 ANGPTL3 RP11-532L16.1 RP11-766F14.2 DNAJC19P5 TLK2P1 RP4-800G7.2 SDCBPP1 TMPRSS15 L3MBTL2 LETM1P2 TYR
ZNF572 HNRNPA3P11 RP11-697E2.7 RP11-467J12.2 RP3-454G6.2 BFSP2 GRK7 RP11-1109M24.13 NOC2LP2 CATSPERT FAM30B PPIL2 PPP1R26P1 NEMP2 GOLGA6L7 AMY2A RP11-12J10.3 QRSL1 WASHC2FP SPATA31D3 RP11-526D8.7 IL9RP3 AGAP4 DNM1P46 CALCB
CFAP47 ZNF345 RP1-261D10.1 HCG9P5 SEPTIN7P1 RPS4XP5 RPS26P28 LRRD1 NDUFB5P1 SETP11 FAM110C ZNF214 PARP15 TLL1 PTPRQ SOWAHA TMPRSS2 NT5M WBP2NL HTR1D AC079807.3 NANOGP1 HDHD3 PDE6C RPL7P15
TAS2R30 MAGIX RP11-401E5.2 LY6G6E PAX6 XXCOS-LUCA11.5 SSX3 MSTO2P DDHD1 UPP2 CDC7 ARGFXP1 OTOGL MKRN9P PLA2G10 CYLC2 AC093162.5 RP11-694I15.7 FRG2C RPUSD2 CLP1 TCP11L2 MCHR2 RP11-212D19.4 CCDC158
DEDD RP11-266I3.1 DOK7 BRAP DNAH6 ANKRD18B PA2G4P4 STAP1 STN1 TRAF5 INTS7 RPL21P134 GLIPR1L1 RP11-362F19.2 RP11-462D18.2 BEND4 PABIR1 RPL13AP6 RP11-89K11.1 INSL4 ARHGEF35 KLKB1 LAMB4 HEPHL1 IMMP2L
GRAMD1C EHD3 RP11-318C24.1 RP11-163E9.2 RP11-64C12.3 TMEM179 GPAA1P2 PCDHB13 GRAP KRT19P2 PPOX PTK6 INPP5E FAHD2CP CWF19L2 AP000687.1 TPM4P1 PYROXD1 PABPC4L ZPR1P1 ASB11 SLC39A5 RP11-383G10.3 VILL RP11-231P20.6
WDR45 TCERG1L FRG1EP PSMD10P2 PIK3IP1 DGCR5 PRR27 MAEL ZNF90P1 RP11-242D8.2 ZNF7 DMC1 RP11-495P10.10 SCN5A FUNDC2P4 OR13I1P IZUMO1 AL596220.1 UBTFL8 TNFSF11 CTD-2501B8.1 RP11-430L17.1 SAPCD1 TRPV3 RP11-142C4.5
OTUD6A ANKRD34C ALG11 ZNF497 PAX1 PLA2G2C NBEAP1 C20orf96 ZBTB48 CCT6B OMA1 SLC5A12 RECQL5 RP11-78H18.2 C1orf141 APELA TMEM243 CCDC154 IQCF3 SYCP3 NCKIPSD PIM2 PCDHA9 TMC4 IQANK1
CORIN CALML4 TRDN SLC26A7 AP000281.1 AGXT MTND4P30 LTO1 ZBTB20 XX-CR54.1 NSMCE4A TMX2 GNGT1 RBM14 PMM1 DDX50P1 PIH1D2 ABCC13 XKR5 HCG27 PVRIG ADH1B IGHVII-44-3 VPS36 GLYATL1P1
